Disease: Saturnine Tremor
Species: Homo sapiens
Database: DisGeNET, curated associations
UMLS: C0040827
Class: Sign or Symptom

Associated genes (9):
- ACHE (acetylcholinesterase (Yt blood group)): score 0.30; CTD; 1 papers
- ADORA2A (adenosine A2a receptor): score 0.30; CTD; 1 papers
- ADRB2 (adrenoceptor beta 2): score 0.30; CTD; 4 papers
- ATP7A (ATPase copper transporting alpha): score 0.30; CTD; 1 papers
- CHRM4 (cholinergic receptor muscarinic 4): score 0.30; CTD; 1 papers
- CYP2D6 (cytochrome P450 family 2 subfamily D member 6 (gene/pseudogene)): score 0.30; CTD; 1 papers
- HTR1A (5-hydroxytryptamine receptor 1A): score 0.30; CTD; 1 papers
- SCN8A (sodium voltage-gated channel alpha subunit 8): score 0.30; CTD; 1 papers
- TRH (thyrotropin releasing hormone): score 0.30; CTD; 2 papers
